# collagen type XIII trimer

Organism: Mus musculus
Source: Gene Ontology annotations
Aspect: cellular component
Evidence codes: TAS traceable author statement

A collagen homotrimer of alpha1(XIII) chains; type XIII collagen triple helices span the plasma membrane.

Genes annotated directly (1):
- Col13a1 (collagen, type XIII, alpha 1): part of, TAS PMID:21421911

Identifier: GO:0005600
Parent terms: is a transmembrane collagen trimer
